Organism: Mus musculus
Source: Gene Ontology annotations
Aspect: biological process
Evidence codes: IEA electronic annotation; ISO sequence orthology; ISS sequence or structural similarity

Genes annotated directly (4):
- Hif1a (hypoxia inducible factor 1, alpha subunit): involved in, IEA; ISO
- Smad3 (SMAD family member 3): involved in, IEA; ISO
- Smad4 (SMAD family member 4): involved in, IEA; ISO
- Tgfb2: involved in, ISS; IEA; ISO

Further genes annotated to more specific terms (4):
Atf2, Bmpr1a, Gata6, Wnt11

GO term: regulation of transforming growth factor beta2 production
Any process that modulates the frequency, rate, or extent of production of transforming growth factor-beta2.
Identifier: GO:0032909
Synonyms: regulation of TGF-B2 production; regulation of TGFB2 production; regulation of transforming growth factor-beta2 production
Parent terms: is a regulation of transforming growth factor beta production
Regulates: regulates transforming growth factor beta2 production
Child terms with annotated genes: negative regulation of transforming growth factor beta2 production (1); positive regulation of transforming growth factor beta2 production (3)
